GO term: presynaptic endocytosis
Species: Rattus norvegicus
Database: Gene Ontology annotations
Description: A vesicle-mediated transport process in which the presynapse take up external materials or membrane constituents by the invagination of a small region of the plasma membrane to form a new membrane-bounded vesicle.
Identifier: GO:0140238
Parent terms: is a endocytosis; is a establishment of localization in cell
Child terms with annotated genes: synaptic vesicle endocytosis (58)
Aspect: biological process
Evidence codes: EXP inferred from experiment; IDA direct assay; IEA electronic annotation; IMP mutant phenotype; ISO sequence orthology

Genes annotated directly (6):
- Aak1 (AP2 associated kinase 1): involved in, EXP (occurs in calyx of Held) PMID:33376223; IDA (occurs in calyx of Held) PMID:33376223; ISO
- Arfgap3 (ARF GTPase activating protein 3): involved in, ISO
- Calm1 (calmodulin 1): involved in, IEA; ISO
- Calm2 (calmodulin 2): involved in, IEA; ISO
- Calm3 (calmodulin 3): involved in, IEA; ISO
- Necap1 (NECAP endocytosis associated 1): involved in, IDA (occurs in hippocampal formation) PMID:24130457; IMP (occurs in hippocampal formation) PMID:24130457

Further genes annotated to more specific terms (58):
- Snap91 (synaptosome associated protein 91)
- Ap2a1 (adaptor related protein complex 2 subunit alpha 1)
- Btbd8 (BTB domain containing 8)
- Ophn1 (oligophrenin 1)
- Sgip1 (SH3GL interacting endocytic adaptor 1)
- Ap3b2 (adaptor related protein complex 3 subunit beta 2)
- Cdk5 (cyclin-dependent kinase 5)
- Fcho2 (FCH and mu domain containing endocytic adaptor 2)
- Ap3m2 (adaptor related protein complex 3 subunit mu 2)
- Diaph1 (diaphanous-related formin 1)
- Pacsin1 (protein kinase C and casein kinase substrate in neurons 1)
- Ap2b1 (adaptor related protein complex 2 subunit beta 1)
- Ston2 (stonin 2)
- Rab5al1 (Rab5a, member RAS oncogene family-like 1)
- Canx (calnexin)
- Dnm1 (dynamin 1)
- Sh3gl2 (SH3 domain containing GRB2 like 2, endophilin A1)
- Atp8a1 (ATPase phospholipid transporting 8A1)
- Sncb (synuclein, beta)
- Grn (granulin precursor)
- Snca (synuclein alpha)
- Vamp2 (vesicle-associated membrane protein 2)
- Pik3c3 (phosphatidylinositol 3-kinase, catalytic subunit type 3)
- Ctbp1 (C-terminal binding protein 1)
- Synj1 (synaptojanin 1)
- Eps15l1 (epidermal growth factor receptor pathway substrate 15-like 1)
- Nlgn3 (neuroligin 3)
- Sh3gl1 (SH3 domain containing GRB2 like 1, endophilin A2)
- Cd24 (CD24 molecule)
- Dnm1l (dynamin 1-like)
- Sncg (synuclein, gamma)
- Ap1g1 (adaptor related protein complex 1 subunit gamma 1)
- Amph (amphiphysin)
- Dnm2 (dynamin 2)
- Stx1a (syntaxin 1A)
- Fcho1 (FCH and mu domain containing endocytic adaptor 1)
- Dnm3 (dynamin 3)
- Scrib (scribble planar cell polarity protein)
- Itsn1 (intersectin 1)
- Dnajc6 (DnaJ heat shock protein family (Hsp40) member C6)
- Rab27b (RAB27B, member RAS oncogene family)
- Ston1 (stonin 1)
- Capn2 (calpain 2)
- Rab5a (RAB5A, member RAS oncogene family)
- Dennd1a (DENN domain containing 1A)
- Clta (clathrin, light chain A)
- Mx2 (MX dynamin like GTPase 2)
- Ap2s1 (adaptor related protein complex 2 subunit sigma 1)
- Ap2a2 (adaptor related protein complex 2 subunit alpha 2)
- Mx1 (MX dynamin like GTPase 1)
- Cltc (clathrin heavy chain)
- Cltb (clathrin, light chain B)
- Ap2m1 (adaptor related protein complex 2 subunit mu 1)
- Synj2 (synaptojanin 2)
- Arf6 (ARF GTPase 6)
- Tbc1d24 (TBC1 domain family, member 24)
- Picalm (phosphatidylinositol binding clathrin assembly protein)
- Bin1 (bridging integrator 1)
